# ZNF679 (zinc finger protein 679)

Organism: Homo sapiens
Source: ChEA3 tissue library, lung
Content: genes co-expressed with the factor in samples of this tissue

Co-expressed genes (300):
SLC7A15P, SCML2P1, THUMPD3P1, RP6-99M1.1, GSTM5P1, KRT8P27, ZSCAN5B, MTND4P25, BRDTP1, OR4D8P, BTBD7P2, MRPS18BP2, RP11-432M8.4, SOX10, MTND2P19, PRR27, RP11-163O19.16, RP1-69B13.2, PPP1R1B, HMGB3P5, NPY1R, OXGR1, CLDN10, SPTSSB, SRPK2P1,
GRHL1, PRLR, ROPN1B, RP11-568G20.2, FOXC1, OR7E156P, RP11-284B18.3, FDCSP, PRELID3BP4, GLP1R, CREB3L4, KRT33A, NPM1P45, AQP5, EPHB3, PGGT1BP1, FAM3D, ROPN1, CLPSL1, RP11-276H19.4, KRTAP21-1, RP11-40H19.1, BARX2, MS4A13, VN1R4,
OR4K16P, POM121L12, GS1-388B5.3, CALML5, OR1X1P, SOX8, RP3-340H11.2, TDRD5, KCNN4, TTYH1, VTCN1, OR2J4P, PPP1R1A, SFRP1, HOXC12, OTX1, AC104651.3, ZP4, RP11-107P7.6, OR51N1P, SLC5A8, CD24, KRTAP17-1, OCM2, BNIP3P33,
CTC-830E23.1, CTD-2535P7.1, ELF5, ZPLD1, ALDH9A1, C6orf141, RP11-445O16.2, GEMIN2P2, GABRR1, CHRM3, UBN1, VSIG10L, OR7E8P, NDRG2, RP11-557C9.1, AC004159.1, ERBB3, CES5AP1, DSC2, OR7E140P, GLYR1, PADI2, OR6C71P, RP5-998N21.3, HNRNPA1P37,
IGLV3-26, PPM1L, ELAPOR1, EEF1A1P37, KRT43P, AC005351.1, PLSCR5, EHF, RP11-643G16.3, SLC14A1, AP000344.4, MELTF, RP11-44N17.1, HMGB3P26, TMEM123, ARL2BPP6, RASGEF1C, DSP, SLC12A2, KCNS1, SLC4A11, PROM1, LMO4, PHB1P4, DTNB,
BEND7, MTMR12, RGL2, CRISPLD1, CD164, PRAMEF4, NET1, GSTA3, BASP1P1, RPS4XP13, DDR1, RPS27P5, OR51H2P, TLX1, OR2B8, ATP6V0A4, IL17RD, RP11-529A4.9, ALDH3B2, OR7E149P, OR7E110P, NPY5R, RP4-813F11.3, NRBF2P2, KRT23,
SELENOV, RP11-355B11.1, SLC5A1, HOXC13, ODAM, EPCAM, PABPC1L2B, PALMD, OR7E155P, RP11-197P3.1, SPDEF, FAIM2, DZIP1, OR10J3, DSCR8, CSN2, AGXT2, RP11-666A20.3, RP11-803B1.2, AP000350.8, RP5-966M1.4, ADAD1, SMIM12P1, CRACR2B, IL17RC,
ZIC4, S100B, PSMA2P1, VTA1P1, PAIP1, AC007237.2, ARL2BPP5, OR7E115P, NPM1P35, RERGL, ITGA6, ROGDI, MIA, ARFGAP3, OR10Y1P, COL9A3, SERTAD4, POTEB3, GNAS, GALNT13, AP000275.64, PIAS3, CEACAM1, GTF3C2, MROH2B,
PTH2R, RP11-18O15.1, RP3-435K13.1, GDPD5, ATL2, SYT7, SIRAL2, CILK1, NECTIN4, PGRMC1, PPP1R26P2, OGFRL1, ANKRD30BP3, LHFPL1, CHRM1, ZIM2, OR6D1P, SOCS5P2, AGBL5, ARF4P3, TBX22, RP11-122G18.9, NMRAL1, OR2H1, LL0XNC01-73E8.1,
RP11-61G24.1, GLYATL1B, NRGN, CH507-154B10.3, ZIC1, CDK2AP1, BRD7P6, AJAP1, SUMO3, RP11-93I21.2, EPHA7, EHD3, VANGL2, OR4A6P, VN1R12P, PLAAT1, OR7E136P, MANSC1, SLC9B1P4, EHMT2, QPCT, PERP, CT83, GMDS, PLEKHB1,
RP4-798A17.5, MAP3K7CL, SOX13, ETV6, RP11-574M7.2, TMC3, CLSTN1, KB-1269D1.8, FCF1P10, KRTAP5-10, RP11-640I15.2, COMMD2, PRR23A, S100A1, PRAMEF8, BNIP3P41, TPPP2, ZFP2, DNAJC4, OR7E85P, ATP1A1, RPL23AP49, RP11-404F10.5, BRK1, AP000593.6,
SMTNL2, HIP1R, RP11-439I14.1, PPY2P, ITGA9, TUBA8, FAM90A13, GJB6, SEPTIN5, OR8I1P, SMIM5, RP11-554D14.5, SVOPL, RTN4RL1, GNG7, PDCD4, RPS29P2, MLH3, GOLGA6L2, IL17RE, HOXC11, IGLVI-63, OR4A13P, MCUR1, VPS52
